# peroxisome organization (GO:0007031)

Organism: Mus musculus
Source: miEAA, GO Annotations indirect mature

microRNAs (28):
- mmu-miR-1912-3p
- mmu-miR-24-3p
- mmu-miR-3064-5p
- mmu-miR-34b-5p
- mmu-miR-3110-5p
- mmu-miR-9-5p
- mmu-miR-694
- mmu-miR-3087-3p
- mmu-miR-541-5p
- mmu-miR-129-1-3p
- mmu-miR-149-5p
- mmu-miR-301b-3p
- mmu-miR-425-5p
- mmu-miR-1971
- mmu-miR-15a-5p
- mmu-miR-324-3p
- mmu-miR-5125
- mmu-miR-181a-5p
- mmu-miR-665-3p
- mmu-miR-1896
- mmu-miR-3082-5p
- mmu-miR-129-2-3p
- mmu-miR-345-3p
- mmu-miR-1981-5p
- mmu-miR-26a-5p
- mmu-miR-3105-5p
- mmu-miR-3085-3p
- mmu-miR-3470b
